# MP_ABNORMAL_ERYTHROBLAST_NUMBER

Organism: Mus musculus
Source: MSigDB 2026.2.Mm, Mammalian Phenotype Ontology

altered number of the nucleated precursor of erythrocytes

Members (36):
- Ank1 (ankyrin 1, erythroid)
- Bnip3l (BCL2/adenovirus E1B interacting protein 3-like)
- Bpgm (2,3-bisphosphoglycerate mutase)
- Brd1 (bromodomain containing 1)
- Cbfb (core binding factor beta)
- Cd59b (CD59b antigen)
- Chrna7 (cholinergic receptor, nicotinic, alpha polypeptide 7)
- Chrnb2 (cholinergic receptor nicotinic beta 2 subunit)
- Cpox (coproporphyrinogen oxidase)
- Dcc (DCC netrin 1 receptor)
- Diaph3 (diaphanous related formin 3)
- Fancd2 (Fanconi anemia, complementation group D2)
- Fbxo7 (F-box protein 7)
- Fgfrl1 (fibroblast growth factor receptor-like 1)
- Hemgn (hemogen)
- Ifng (interferon gamma)
- Irf2bp2 (interferon regulatory factor 2 binding protein 2)
- Kit (Kit proto-oncogene receptor tyrosine kinase)
- Klf1 (Kruppel-like transcription factor 1 (erythroid))
- Lcn2 (lipocalin 2)
- Mcm3 (minichromosome maintenance complex component 3)
- Parp2 (poly (ADP-ribose) polymerase family, member 2)
- Pdgfb (platelet derived growth factor subunit B)
- Picalm (phosphatidylinositol binding clathrin assembly protein)
- Pklr (pyruvate kinase liver and red blood cell)
- Plek2 (pleckstrin 2)
- Polg (polymerase (DNA directed), gamma)
- Prkab1 (protein kinase, AMP-activated, beta 1 non-catalytic subunit)
- Pus1 (pseudouridine synthase 1)
- Rplp1 (ribosomal protein lateral stalk subunit P1)
- Rps12 (ribosomal protein S12)
- Slc48a1 (solute carrier family 48 (heme transporter), member 1)
- Spta1 (spectrin alpha, erythrocytic 1)
- Tsc22d3 (TSC22 domain family, member 3)
- Ttc7 (tetratricopeptide repeat domain 7)
- Unc93b1 (unc-93 homolog B1, TLR signaling regulator)

Exact source: MP:0011177
